# Cerebral ventricle cancer

Organism: Homo sapiens
Source: Enrichr library Rare Diseases GeneRIF ARCHS4 Predictions
Set type: genes associated with a disease
Resource: https://www.ncbi.nlm.nih.gov/gene/about-generif

Genes (200):
ABAT ABCA2 ABL1 ACAP3 ADCYAP1R1 ADD1 ADGRB2 ADGRL1 ADORA1 AGAP1 AHCYL1 AP2B1 AP3D1 APP AQP4 ARF3 ARHGAP21 ARHGAP35 ARHGEF4 ARNT2 ARVCF ASPNAT ATN1 ATP1A2 ATP1B2
ATP9A B3GAT1 B4GALNT4 BAALC BCAN BCAR1 BTBD2 C1QL1 CACNG4 CACNG7 CADM4 CCAR2 CDC42BPB CDC42EP4 CELSR2 CEP170B CERS1 CIC CKB CLIP2 CLPTM1 CMTM4 CORO2B CSNK1E CSPG5
CTNNA1 CTNND1 CTNND2 DAAM2 DAB2IP DAG1 DBN1 DCLK1 DCLK2 DCTN1 DDR1 DGCR2 DNAJB2 DTNA DVL3 DYNC1H1 DYNC1LI2 DYNLL2 EPN2 ERF FADS2 FAM131B FAM168A FAM168B FAM181B
FBXL19 FGF1 FMNL2 GABBR1 GDI1 GFAP GIT1 GLUD1 GNA11 GNB1 GNL1 GOLM1 GPC1 GPM6B GPRC5B GRIK5 GTF2I GTF2IP4 GTF3C1 HIP1R HNRNPUL1 HS6ST1 IGFBP2 INTS1 ITM2C
KCNJ10 KIF1A KIF1B KLC2 LLGL1 LMTK3 LRIG1 LRP3 LRP4 LRRC4B MAP4 MAPK4 MAPK8IP1 MEGF8 METRN MINK1 MLC1 MLLT1 MPRIP MTCL2 MTSS2 NACC2 NCAN NCOR2 NDFIP1
NDRG2 NEO1 NFIX NLGN2 NRCAM NRXN2 NTRK2 NUMA1 OBSL1 OLFM2 OLIG1 PACS2 PAFAH1B1 PCDHGC3 PDZD4 PIK3R2 PKD1 PLCG1 PLEKHB1 PLXNB1 PLXNB3 PMP2 PRR12 PRRC2A PRRC2B
PTMS PTOV1 PTPA PTPRA PTPRF PTPRS PTPRZ1 QKI RALGDS RGMA RP5-1187M17.10 RTKN RTL6 SBF1 SCAF1 SCARA3 SCD5 SCRIB SCRN1 SDC3 SELENON SEPTIN2 SGSM2 SH3GLB2 SHC3
SKI SLC22A17 SLC25A23 SLC4A4 SORT1 SOX8 SPARCL1 SPTAN1 SREBF2 STRN4 SYNGAP1 SYT11 TAOK2 THRA TMEM132A TNPO2 TOM1L2 TRIM9 TTYH1 TTYH3 UBA1 WDR6 WSCD1 ZC3H7B ZNF664
